Set: Respiratory distress syndrome infant
Species: Homo sapiens
Database: Enrichr library Rare Diseases GeneRIF Gene Lists
Set type: genes associated with a disease
Resource: https://www.ncbi.nlm.nih.gov/gene/about-generif

Genes (121):
MMP9 SERPINE1 GSTP1 ADRB2 FLT1 HNF1A FGFR4 NOS3 SOD3 CRP SCGB1A1 SGK1 CMKLR2 MEGF10 MMP2 ACE PLA2G2A CD40LG IL18R1 IL12A IL6 CASP12 TMEM70 CUL7 TAP1
SOD1 LTBP4 LTA CCDC40 HESX1 PROZ IGHMBP2 HSPA8 RAG1 CXCR4 IL4 CREB1 DMBT1 ROCK1 KDR LPCAT1 MIF TNNT2 NPSR1 SFTPA1 CYBA CCL2 TNC SFTPC LHX3
TLR2 GSTT1 VEGFA PTF1A NPHP3 NKX2-1 ABCA3 GSN CXCL8 MIR34A SFTPD COL2A1 F3 F2 TIMP1 CDH5 SOD2 ADA PGR AGER IL1A ALB SNRPB IL1B GATA6
TTR ROCK2 SFTPA2 MPO PROC ANGPT1 SIRT1 TAFAZZIN FOXP3 NFKB1 SFTPB LIFR GSTM1 CST3 IL1RN IL18RAP EDN1 CCDC39 HBM POMC IFNG GC MYLK NR3C1 CR1
NPPB TNF ADIPOQ HSPA1A MBL2 HRAS TGFB1 AQP5 PGF PRSS2 NSMCE3 CXCL12 PHOX2B CAT IL10 F2RL1 SOX9 SCNN1A ABCB1 CD34 MMP8
